Organism: Aspergillus nidulans FGSC A4
Source: Gene Ontology annotations
Aspect: molecular function
Evidence codes: IMP mutant phenotype; ISA sequence alignment

Genes annotated directly (1):
- ANIA_04991: enables, IMP PMID:10102364; ISA PMID:10102364

GO term: inositol phosphoceramide synthase activity
Catalysis of the reaction: phytoceramide + inositol phosphate = inositol phosphoceramide + diacylglycerol.
Identifier: GO:0045140
Synonyms: IPC synthase activity
Parent terms: is a hexosyltransferase activity
